# tubular adenocarcinoma

Organism: Xenopus laevis
Source: Alliance of Genome Resources disease annotations
Evidence codes: IEA electronic annotation

An adenocarcinoma that derives from epithelial cells originating in glandular tissue. The tumor has branched angular tubules embedded in a loose fibrous stroma.

Associated genes (2):
- zfhx3.L (zinc finger homeobox 3 L homeolog): marker via orthology, IEA based on ZFHX3 (Hsa)
- zfhx3.S (zinc finger homeobox 3 S homeolog): marker via orthology, IEA based on ZFHX3 (Hsa)

Further genes annotated to more specific terms (4):
- gli1.S (GLI family zinc finger 1 S homeolog)
- gli1.L (GLI family zinc finger 1 L homeolog)
- smo.L (smoothened, frizzled class receptor L homeolog)
- smo.S (smoothened, frizzled class receptor S homeolog)

Identifier: DOID:4929
Synonyms: tubular adenocarcinomas; tubular carcinoma; tubular carcinomas
Parent terms: is a adenocarcinoma
Child terms with annotated genes: gastric tubular adenocarcinoma (4)
